Organism: Caenorhabditis elegans
Source: Alliance of Genome Resources curated wild-type expression

Genes expressed here (2):
- egl-18 (Putative transcription factor egl-18): (Nematoda Life Stage, in situ reporter) PMID:11532911
- elt-6 (Transcription factor elt-6): (Nematoda Life Stage, in situ reporter) PMID:11532911

Structure: ABaraapaap
embryonic cell
Identifier: WBbt:0006223
Parent terms: is a embryonic cell
